microRNA set: FILIP1
Species: Homo sapiens
Database: miEAA, NPInter mature

microRNAs (44):
- hsa-miR-1226-3p
- hsa-miR-1243
- hsa-miR-1244
- hsa-miR-1245a
- hsa-miR-1272
- hsa-miR-1299
- hsa-miR-135a-3p
- hsa-miR-145-3p
- hsa-miR-148a-3p
- hsa-miR-148b-3p
- hsa-miR-152-3p
- hsa-miR-199a-3p
- hsa-miR-199b-3p
- hsa-miR-218-1-3p
- hsa-miR-222-3p
- hsa-miR-299-3p
- hsa-miR-302a-3p
- hsa-miR-3129-5p
- hsa-miR-3130-3p
- hsa-miR-3158-3p
- hsa-miR-3180-3p
- hsa-miR-3190-5p
- hsa-miR-323a-3p
- hsa-miR-329-3p
- hsa-miR-34b-3p
- hsa-miR-34c-3p
- hsa-miR-362-3p
- hsa-miR-383-5p
- hsa-miR-4257
- hsa-miR-429
- hsa-miR-431-3p
- hsa-miR-433-3p
- hsa-miR-485-3p
- hsa-miR-500a-3p
- hsa-miR-500b-5p
- hsa-miR-501-3p
- hsa-miR-548c-3p
- hsa-miR-551b-3p
- hsa-miR-562
- hsa-miR-587
- hsa-miR-636
- hsa-miR-770-5p
- hsa-miR-875-3p
- hsa-miR-936
